# syndromic microphthalmia 16

Organism: Xenopus tropicalis
Source: Alliance of Genome Resources disease annotations
Evidence codes: IEA electronic annotation

An isolated microphthalmia that is characterized by bilateral severe microphthalmia or anophthalmia with variable presence of midline defects, including cleft lip and palate, absence of frontal and/or sphenoidal sinuses, and absent pituitary gland and that has material basis in compound heterozygous mutation in the RAX gene on chromosome 18q21.

Associated genes (1):
- rax (retina and anterior neural fold homeobox): implicated via orthology, IEA based on RAX (Hsa)

Identifier: DOID:0060842
Synonyms: isolated microphthalmia 3; MCOP3; RAX-related condition
Parent terms: is a autosomal recessive disease; is a syndromic microphthalmia; is a isolated microphthalmia
